Organism: Homo sapiens
Source: Harmonizome dataset DepMap CRISPR Gene Dependency
Set type: cell line
Association: gene-cell line associations by sensitivity of cell line to gene knockdown
Measurement: relative cell proliferation

Genes (756):
LPIN3, GATA1, FBXO32, BCR, ETS2, NOL4L, RNF220, H1-5, ABL1, ZXDC, HHEX, KMT2C, MPST, DNMT3B, WDR37, KLHL41, TENT2, CTDSP1, SLC5A8, ZNF660, FLT1, INPPL1, PDK3, NLGN2, KIFAP3,
ANXA13, PEX7, MTSS1, RSPH1, TAL1, WNT7A, TCP11L1, RNF139, FER1L6, CELF2, LMO2, CD70, MKLN1, ING5, SYTL5, FPR1, SLC12A6, PHF6, ANKRD53, CBFA2T3, ZFPM1, MYO1E, HMG20B, CLEC4C, PGRMC2,
KBTBD8, ATAD2, MTF2, PROX2, ARFGEF3, KANSL1L, SLC6A15, FOXD2, ERG, HTT, IL17RD, STAM, RC3H1, CDC42SE2, TSPYL1, OR10H4, SPEG, FMNL2, LCK, GFI1, SPN, TMEM202, SNX29, ACADM, NT5E,
TYW2, ATP12A, EPHB1, ORAI2, ACVR2B, RAB11FIP4, MARCKSL1, GAB2, CAMKMT, FOXE1, SLC18A1, NUDCD1, KLHL38, ASB15, MBD2, TANC2, RAB11FIP2, NANS, RUNX1, ALAD, MYH3, SLF1, MYO3B, SMARCAD1, SCP2,
STOX1, SRSF5, RNF111, HES1, CFAP410, PEX19, MALSU1, TGFBR1, FOXO1, PHF14, WDR13, UCK2, MTMR9, COL9A2, TLE3, SPAG7, EDC3, CPN2, INIP, TUBA3C, PTPRA, ZNF792, RCAN1, DRC11, TBC1D26,
SIRT7, FADS6, ZNF148, KIF1C, GALNT13, DNASE1L2, NRBP2, CDK13, KPNA4, CARNMT1, SVOPL, BRCC3, CDO1, CILP, SHPK, HDAC7, PNPLA7, CRHR2, PRTG, CDK20, SMCO2, PIM1, SMCHD1, FLCN, OR6C74,
RBFA, FAM117A, PIGT, TKFC, DUSP3, GTPBP2, MIEN1, ALAS1, TIGD2, ZNF75A, MUTYH, GPS2, ZNF384, NPHS1, AP2A1, TRIM22, ELF2, KCTD5, SEMG1, RAC2, SZT2, TPP1, MTCL2, RAB14, RNF135,
KRT34, PDC, NTF4, DNAAF5, CDH8, NPAS2, BEND6, AP1M1, TMOD1, METTL5, STARD9, TCEAL7, NANOS1, REM1, DES, CAVIN2, FNDC11, FYN, PDSS2, TRIP4, SH2D4B, CITED2, LAMTOR1, CNOT6L, ZNF212,
KCND1, ARHGEF35, CSAD, CHRNA10, DMXL1, SEZ6L2, MYO9B, BMP2K, IFT46, FOXG1, MYOZ3, NECAB2, CCDC158, ZNF770, CYBA, OR2T12, MSI2, AP3B1, SLC30A10, CSRP2, ADAM21, ITIH1, RIMBP3, ZNF513, RIN1,
OR10R2, FNIP2, SLAMF9, WSB1, RNASEH2B, PPIG, NNMT, ACP5, C1orf185, CALHM4, PBRM1, HACD2, CACNA1H, TSSK2, L3MBTL2, SCO1, GALE, GPR150, TMEM219, DLX1, FDFT1, PUSL1, PTP4A2, KLF1, ETV6,
IFNGR2, CLEC11A, CSTF2, STRADA, DOT1L, ATRX, DHX34, PNPLA3, TMEM87B, COL1A2, PHC2, ZC3HC1, ADAMTS20, RGS3, TIE1, BNIPL, ARL8B, RPRML, PPARA, PCDHGA10, CBLN4, TMEM91, SCP2D1, SCAF8, ARHGAP23,
LHFPL4, ABCB11, OR51G2, CSTF2T, ECHDC3, STAT5B, ZHX1, NCF4, SPINK2, ADAMTS9, SERPIND1, PBX2, NEK5, AZIN1, PRMT9, IPMK, EZH2, KDM1A, PPCDC, SLC1A4, CRAT, PARP14, FGFBP3, TSTD2, ELOA,
CRX, OR51F2, SP1, ZFP64, PHYHD1, GGA2, SHC1, YLPM1, IDE, SOS1, DNASE1L3, TRH, MYB, EMC6, TRIR, LHX6, TSNARE1, GBP6, SLC43A3, CACNA2D4, SMOC2, ITPK1, RALGPS2, HCFC2, CCNF,
BRD1, PABPC1L, CLDN2, PAX2, DNAH12, ASTN1, TNFSF15, HMBS, CHRNA1, DNAJC7, IL17REL, KIF3A, PRIMA1, GPR84, TMEM33, ETV5, DSC3, PEX2, SETD5, GTF2A1L, TNRC6A, CYP1A2, PROM1, EDF1, ELOVL1,
SIRT6, COX16, ZNF592, S100A14, BMP10, ABRA, AVPR1A, MAFK, MBNL1, RBM12, RBFOX1, ATPSCKMT, CGB7, SYDE1, HIVEP1, PET117, SREK1, LCMT2, PGP, PRDX4, SLC12A1, RAB11A, GADD45B, ANXA4, IL2,
OR4C15, EIF3K, ZNF687, GRAMD1B, DUSP12, TRAPPC10, FTO, DHX29, ERICH6B, MSC, TRIM28, CLHC1, FMC1, OR8G5, ASCL4, IL40, ZSWIM2, ECI2, RCOR1, PAXIP1, TFAP2A, TNFAIP2, C11orf86, SLC25A4, MAP7D1,
PCDHA11, LDB1, RBM15, PAGR1, EVC2, TMEM39B, ABCG5, AOC2, AADACL2, CFAP263, CLCN6, REXO5, UNC13A, CEP43, F2RL2, CDC42BPA, PAK2, ZNF32, IREB2, OR1A1, PRR14L, PCARE, SPPL2A, GPRIN1, TMPRSS2,
LACRT, CIMAP2, GDA, PHETA1, CBFB, CCDC6, VPS50, HSD17B11, CDC42EP4, CLSTN1, PABIR1, BST2, KRTAP23-1, SLC29A1, HTN3, NETO2, TNRC18, EED, RBM18, CAMK1, CSPG4, DAZAP1, ACSF3, RAF1, SHB,
REV1, OR10K1, KRTAP4-4, CGRRF1, RAB4A, AMIGO2, NECTIN4, MAP1LC3C, SACK1G, TMPRSS11D, ITPKC, NR3C1, ZNF518B, ZSCAN20, PKNOX2, KDSR, NUTM1, NXPE4, RNASEH2C, ADCY10, SPOP, CAPS2, KRT12, COQ10B, CLDN19,
TMEM98, MTF1, CCDC178, SH3GLB1, CSMD3, ZNF263, PHAF1, ABCB4, ZEB2, PEX6, RABIF, MS4A7, VPS29, AAMDC, TSNAX, CASK, ATP1B3, SPATA31E1, OR8D4, WIPI2, WIF1, TMIGD2, RBM6, SQLE, AGPS,
HAGH, HESX1, PGF, EMILIN3, OTOP3, WIPF2, FRMD6, GRAMD2A, KLF9, PDXDC1, MYBPHL, CCDC30, PCLO, USP33, PIP4P1, TANC1, LTBP2, DNAH2, AKAP11, ZNF784, NOCT, KEAP1, GATC, RGS16, ZMYND8,
MMP24, R3HDM4, SLCO6A1, OR5H2, FAM171B, AKIRIN1, MTERF3, ADH6, ADAMTS19, RNASEH2A, LOC105375355, HOMER1, KDM4A, LNPEP, PHIP, MT1F, GLT8D2, TP53BP1, CRTAC1, ELF5, NT5DC2, FBXO11, SDHA, MYF6, PHF20,
BPI, ACSL4, SUMO3, ZNF506, GIGYF2, GCNT4, SV2B, NUP42, RFX6, KIRREL2, NR5A2, VWA7, COA6, ACSS1, PARP9, DAP, HTR4, OR51D1, YPEL4, NUDT16L1, HIF1AN, PCM1, PRKD2, EIF4ENIF1, KATNIP,
TSC22D1, SLC38A7, DPPA5, ERMAP, ADH1B, SYNCRIP, PCSK1N, ELF1, ZNHIT1, PTDSS1, SCO2, DLEC1, CAB39, FOXK1, TSPYL6, SPINK4, ZNF451, KCNB2, DRC7, CDK5R1, SCAMP2, C22orf39, CNOT11, OR4L1, RILP,
HCCS, CNOT10, APOH, MIPEP, BMP8B, GPAT3, PEDS1, PPBP, ANKRD65, DMAC1, TSLIG3B, OXT, PPP1R14C, NPR2, ZFP36L2, KRTCAP3, ALOX5AP, PNLDC1, GIP, SPINK8, ST8SIA3, RNF24, ZFP91, CFH, CYB5B,
DRAM2, NRIP3, PRRG1, POLG, GLB1L, EFCAB12, OSTF1, C1S, SLC7A1, NEK8, PSIP1, CBX4, GRIPAP1, MMGT1, SCLT1, BMI1, H1-4, SIK1, DOLK, FASTKD1, TFAP4, ZSCAN25, SERTM1, MEN1, CDS2,
RNF166, NUFIP2, SEC14L5, THAP8, KAT7, HOXD8, PCIF1, OR4B1, KRTAP19-5, RRAGC, INO80E, SCAF1, PICALM, ADGRG7, FGF17, TYW5, ZNF205, BORCS7, CCDC51, RAB9A, CASKIN1, ALDH1A3, KRTAP6-1, MED23, STAG2,
PAPLN, IKBIP, SIGLECL1, SLAMF8, IL36G, SEC14L3, ACSM2A, FBXW10B, CMIP, FBXW4, RPL10L, RCBTB1, DARS2, MTMR11, GNRH1, ERAL1, ST6GALNAC1, CELA1, NEUROD6, H2BC17, NIPBL, EIF3L, S100Z, LCE3E, LTBP1,
CCDC97, ASL, MRPL19, PCP2, TRNAU1AP, HMG20A, MAMSTR, CCL4, C1orf116, CISD3, MACROH2A1, RDH16, GCSH, GLDN, HARS2, AASS, RASAL2, USF3, AVIL, ANKRD13D, WEE2, OR6P1, DHODH, CRHR1, SKOR2,
YTHDF2, MAEA, AGMO, KLF16, ACTR3C, TAF4, SLC16A6, NDUFV1, PKP4, ADAMTS3, FUCA1, GPX5, LYL1, LINGO3, MTHFD1, ZNF609, DEFB134, TMX2, MAP4K1, WASHC5, FBLN5, MS4A10, GUCA1C, GPR152, BECN1,
DOCK3, PIK3R4, FAM24B, GFI1B, DNAJB6, CDCA3

Gene set: JURLMK1
cell line derived from haematopoietic and lymphoid tissue (Cancer Cell Line Encyclopedia)
Link: https://depmap.org/portal/cell_line/ACH-000326
